# meiosis II (GO:0007135)

Organism: Drosophila melanogaster
Source: FlyEnrichr library GO Biological Process 2018
Set type: genes annotated to a Gene Ontology biological process

Genes (15):
Sec8, dia, sau, ghi, polo, brun, fzy, fws, vib, cort, Det, Exo84, bond, fwd, pbl
